Organism: Homo sapiens
Source: Enrichr library Rummagene transcription factors
Set type: gene sets mined from supplementary tables of open-access papers
Resource: https://rummagene.com/

Genes (10):
- CHGA (chromogranin A)
- CHGB (chromogranin B)
- FOLH1 (folate hydrolase 1)
- FOLH1B (folate hydrolase 1B (pseudogene))
- HOXB13 (homeobox B13)
- KLK1 (kallikrein 1)
- MYCN (MYCN proto-oncogene, bHLH transcription factor)
- NKX3-1 (NK3 homeobox 1)
- SYP (synaptophysin)
- TMPRSS2 (transmembrane serine protease 2)

Gene list: PMC10261916-2324.pdf-8-AR TOTAL AR
Study: PMC10261916
